Organism: Canis lupus familiaris
Source: Gene Ontology annotations
Aspect: biological process
Evidence codes: IEA electronic annotation

Genes annotated directly: involved in, IEA (5):
PLS1, EZR, CDHR5, CDHR2, VIL1

GO term: regulation of microvillus length
A process that modulates the length of a microvillus.
Identifier: GO:0032532
Parent terms: is a regulation of microvillus organization; is a regulation of cell projection size
